Organism: Homo sapiens
Source: DisGeNET, curated associations
Class: Neoplastic Process

Associated genes (61):
- NKX2-1 (NK2 homeobox 1): score 0.40; CTD; 0 papers
- RET (ret proto-oncogene): score 0.32; CTD; 1 papers
- BRAF (B-Raf proto-oncogene, serine/threonine kinase): score 0.30; CTD; 2 papers
- DIO3 (iodothyronine deiodinase 3): score 0.30; CTD; 1 papers
- DYNC1H1 (dynein cytoplasmic 1 heavy chain 1): score 0.30; CTD; 1 papers
- PPP2R5C (protein phosphatase 2 regulatory subunit B'gamma): score 0.30; CTD; 1 papers
- SNAI2 (snail family transcriptional repressor 2): score 0.30; CTD; 1 papers
- SNAI1 (snail family transcriptional repressor 1): score 0.30; CTD; 1 papers
- ZEB1 (zinc finger E-box binding homeobox 1): score 0.30; CTD; 1 papers
- WARS1 (tryptophanyl-tRNA synthetase 1): score 0.30; CTD; 1 papers
- CCDC6 (coiled-coil domain containing 6): score 0.30; CTD; 1 papers
- ZEB2 (zinc finger E-box binding homeobox 2): score 0.30; CTD; 1 papers
- BEGAIN (brain enriched guanylate kinase associated): score 0.30; CTD; 1 papers
- DIO3OS (DIO3 opposite strand upstream RNA): score 0.30; CTD; 1 papers
- WDR20 (WD repeat domain 20): score 0.30; CTD; 1 papers
- MIR127 (microRNA 127): score 0.30; CTD; 1 papers
- MIR134 (microRNA 134): score 0.30; CTD; 1 papers
- MIR136 (microRNA 136): score 0.30; CTD; 1 papers
- MIR154 (microRNA 154): score 0.30; CTD; 1 papers
- MIR299 (microRNA 299): score 0.30; CTD; 1 papers
- MIR323A (microRNA 323a): score 0.30; CTD; 1 papers
- MIR337 (microRNA 337): score 0.30; CTD; 1 papers
- MIR376C (microRNA 376c): score 0.30; CTD; 1 papers
- MIR369 (microRNA 369): score 0.30; CTD; 1 papers
- MIR370 (microRNA 370): score 0.30; CTD; 1 papers
- MIR376A1 (microRNA 376a-1): score 0.30; CTD; 1 papers
- MIR377 (microRNA 377): score 0.30; CTD; 1 papers
- MIR379 (microRNA 379): score 0.30; CTD; 1 papers
- MIR380 (microRNA 380): score 0.30; CTD; 1 papers
- MIR381 (microRNA 381): score 0.30; CTD; 1 papers
- MIR382 (microRNA 382): score 0.30; CTD; 1 papers
- MIR433 (microRNA 433): score 0.30; CTD; 1 papers
- MIR431 (microRNA 431): score 0.30; CTD; 1 papers
- MIR329-1 (microRNA 329-1): score 0.30; CTD; 1 papers
- MIR323B (microRNA 323b): score 0.30; CTD; 1 papers
- MIR409 (microRNA 409): score 0.30; CTD; 1 papers
- MIR412 (microRNA 412): score 0.30; CTD; 1 papers
- MIR410 (microRNA 410): score 0.30; CTD; 1 papers
- MIR376B (microRNA 376b): score 0.30; CTD; 1 papers
- MIR485 (microRNA 485): score 0.30; CTD; 1 papers
- MIR493 (microRNA 493): score 0.30; CTD; 1 papers
- MIR432 (microRNA 432): score 0.30; CTD; 1 papers
- MIR494 (microRNA 494): score 0.30; CTD; 1 papers
- MIR495 (microRNA 495): score 0.30; CTD; 1 papers
- MIR496 (microRNA 496): score 0.30; CTD; 1 papers
- MIR487A (microRNA 487a): score 0.30; CTD; 1 papers
- MIR539 (microRNA 539): score 0.30; CTD; 1 papers
- MIR376A2 (microRNA 376a-2): score 0.30; CTD; 1 papers
- MIR487B (microRNA 487b): score 0.30; CTD; 1 papers
- MIR411 (microRNA 411): score 0.30; CTD; 1 papers
- MIR654 (microRNA 654): score 0.30; CTD; 1 papers
- MIR655 (microRNA 655): score 0.30; CTD; 1 papers
- MIR656 (microRNA 656): score 0.30; CTD; 1 papers
- MIR758 (microRNA 758): score 0.30; CTD; 1 papers
- MIR770 (microRNA 770): score 0.30; CTD; 1 papers
- MIR300 (microRNA 300): score 0.30; CTD; 1 papers
- MIR543 (microRNA 543): score 0.30; CTD; 1 papers
- MIR889 (microRNA 889): score 0.30; CTD; 1 papers
- MIR1247 (microRNA 1247): score 0.30; CTD; 1 papers
- MIR1197 (microRNA 1197): score 0.30; CTD; 1 papers
- MIR1193 (microRNA 1193): score 0.30; CTD; 1 papers

Disease: Nonmedullary Thyroid Carcinoma
UMLS: C3501843
